Charcot-Marie-Tooth disease axonal type 2S
Xenopus tropicalis, Alliance of Genome Resources disease annotations

A Charcot-Marie-Tooth disease type 2 that has material basis in homozygous or compound heterozygous mutation in the IGHMBP2 gene on chromosome 11q13.

Identifier: DOID:0110171
Synonyms: autosomal recessive axonal Charcot-Marie-Tooth type 2S; CHARCOT-MARIE-TOOTH DISEASE, AXONAL, AUTOSOMAL RECESSIVE, TYPE 2S; Charcot-Marie-Tooth disease type 2S; Charcot-Marie-Tooth neuropathy, type 2S; CMT2S
Parent terms: is a Charcot-Marie-Tooth disease type 2; is a autosomal recessive disease
Evidence codes: IEA electronic annotation

Associated genes (1):
- ighmbp2 (immunoglobulin mu DNA binding protein 2): implicated via orthology, IEA based on HCS1 (Sce), IGHMBP2 (Hsa), Ighmbp2 (Mmu)
